SOX8 (SRY-box transcription factor 8)
Homo sapiens, ChEA3 tissue library, osteoblast

Content: genes co-expressed with the factor in samples of this tissue

Co-expressed genes (300):
RP11-408E5.4, AC006548.26, AC073464.11, AP000362.1, CASP1P1, CH17-60O17.1, CH17-60O17.4, CTD-2272G21.1, CTD-2526L21.2, CTD-2587H24.4, CTD-2651B20.2, CYP4F32P, DUX4L10, DUX4L11, DUX4L14, DUX4L15, ENSAP3, FAM8A3P, FGFR1OP2P1, GAGE12C, GAGE12D, GKN3P, HBZ, HMGB1P29, IGHV3-42,
IGHV3-79, IGLV3-29, IGLV7-46, KRTAP8-2P, LA16C-349E11.1, MAGEB2, MGAT2P1, MRPL50P1, MTCO2P4, MYCLP2, NCOR1P3, OR8S21P, PPP1R2P5, RP11-1149M3.2, RP11-130N24.2, RP11-16F15.4, RP11-179A10.3, RP11-197B12.1, RP11-294C11.11, RP11-294C11.3, RP11-300I6.5, RP11-366M4.14, RP11-432M8.19, RP11-544M22.3, RP11-636N17.1,
RP11-983G14.2, RP4-607J2.1, RPL7P3, RPP40P2, SSR1P2, TRBV12-2, TRIM43CP, UGT1A5, UNCX, USP17L12, USP17L21, VDAC1P12, VN1R91P, PPP1R26P3, RP1-66C13.4, TRIM51BP, VGLL2, IRS4, SHD, MYOD1, GATA5, RP6-24A23.6, MYF5, OR10R3P, MSTN,
GPR179, MEPE, ACTC1, RAPSN, ASB5, PAX7, F13A1, RP1-302G2.5, TAC3, ELAVL2, C6orf15, RP11-320N7.1, TNNI1, AC006022.4, AF238380.8, FAM166AP1, FGF4, FIGLA, IL6RP1, MS4A13, OR7E83P, RP11-230C9.1, RP5-1100H13.3, RP5-831C21.1, SPIC,
TRIM49D1, YY1P1, CHRND, WT1, MYMK, NCAPGP2, MYL1, KCNH2, MYL2, XAGE1A, L1CAM, BECN2, MYH7, LBX1, UTF1, NKX2-1, FNDC5, NPY5R, ALPK3, MYOG, POU4F1, CDH15, BPIFA1, GABRA3, ADGRA1,
MYBPC1, PAGE2, CIR1P2, SMYD1, KLHL41, HOXB8, EPHA7, NOP56P2, CHRNA1, HOXB6, NGFR, AVPR2, MAGEB6, SGCA, WNT3A, LHX6, PRAME, BEND4, MYL11, UTS2R, OR2W3, KCNQ2, CDX2, DUSP9, MNX1,
ACTA1, TNNT2, PRRT4, HOXB5, SFRP5, HS3ST5, SBK2, CAMKV, CAV3, MYO18B, NKX2-4, FOXD3, PRR35, FITM1, MMP9, CT45A10, RP11-775A1.2, KLK8, SOX21, MB, RP11-723C11.2, DUSP13B, SAGE1, GZMB, SP9,
NES, HOXB9, NNAT, NRAP, FLT4, HOXB3, CKM, MAPK15, ARPP21, CBFA2T3, TNFRSF13C, AMH, XIRP2, MYBPH, DUX4L13, GH2, IGHVII-65-1, TCF15, TNNC1, HMX1, GALNT13, IGFBPL1, PAGE5, GATA4, MAGEA1,
MAGEA2, KLHL40, JPH1, CHRNG, MYO3A, MYF6, MUSK, ELMOD1, ACTB, ARHGAP4, OLIG2, MEGF10, RP1-85D24.1, HOOK1, PITX3, TRIM58, RP11-551L14.8, GATM, EN2, FAM163B, TRGV2, RBFOX1, AC079987.2, RP13-26D14.2, MGAT5B,
NKX3-2, TP73, FXYD6, VASH2, TNNT3, CHRNA4, MAGEA4, PRF1, FGFR4, BMP7, LRRC17, RASGRF1, MPO, SFTA3, DLL1, LAD1, ILF3, LTK, MATK, GBX1, CA2, TBX20, DOK7, COX6A2, GPC2,
NKAIN4, MYCL, FOLR1, LHX1, SMPX, IGKV1OR-2, HAND1, LIN28B, TMEM229A, GABRQ, QRFPR, PRDM13, CHRNB1, TRIM55, NKX1-2, NUP210P1, RP11-169D4.4, RPL23AP28, COBL, CTD-2318O12.1, CRPP1, RP11-641A6.8, HBB, FRMPD1, BHLHE23,
CARD18, GRPEL2P3, IGHV7-81, IGLC3, OR2AT2P, OR7E163P, RP11-273P3.1, RP11-63E5.1, OR2T8, SCGB1C1, TRDV2, RP11-415I12.2, NCAM1, VSIG2, KCNJ4, LYPD6, SLF2, MEIOB, PDX1, OR4F4, NUCKS1, PRPH, BSN, ADM5, HOXB4
